# SERPINB9

Organism: Homo sapiens
Source: miEAA, miRTarBase mature

microRNAs (4):
hsa-miR-9-5p, hsa-miR-335-5p, hsa-miR-29a-3p, hsa-miR-127-3p
